# WAY-347462

Organism: Homo sapiens
Source: Probes & Drugs

Targets (7):
- ALDH1A1 (aldehyde dehydrogenase 1 family member A1): biochemical pActivity 5.0
- ALOX15 (arachidonate 15-lipoxygenase): biochemical pActivity 4.6
- FFP: biochemical pActivity 4.55
- HPGD (15-hydroxyprostaglandin dehydrogenase): biochemical pActivity 5.1
- HSD17B10 (hydroxysteroid 17-beta dehydrogenase 10): biochemical pActivity 5.5
- KDM4E (lysine demethylase 4E): biochemical pActivity 4.4
- PTPN11 (protein tyrosine phosphatase non-receptor type 11): biochemical pActivity 4.8
